# microtubule-based process (GO:0007017)

Organism: Homo sapiens
Source: miEAA, GO Annotations indirect mature

microRNAs (282):
hsa-let-7b-5p hsa-let-7e-5p hsa-let-7f-2-3p hsa-miR-1-3p hsa-miR-100-5p hsa-miR-101-3p hsa-miR-103a-3p hsa-miR-105-5p hsa-miR-106b-5p hsa-miR-107 hsa-miR-10a-5p hsa-miR-10b-5p hsa-miR-1180-3p hsa-miR-1185-1-3p hsa-miR-1185-2-3p hsa-miR-1229-3p hsa-miR-124-3p hsa-miR-1249-5p hsa-miR-1250-3p hsa-miR-1253 hsa-miR-125b-5p hsa-miR-1270 hsa-miR-1272 hsa-miR-1273h-5p hsa-miR-132-3p
hsa-miR-1322 hsa-miR-1323 hsa-miR-136-5p hsa-miR-138-5p hsa-miR-140-3p hsa-miR-142-3p hsa-miR-145-5p hsa-miR-148b-3p hsa-miR-149-3p hsa-miR-1537-5p hsa-miR-155-5p hsa-miR-15a-3p hsa-miR-15a-5p hsa-miR-15b-5p hsa-miR-16-5p hsa-miR-17-5p hsa-miR-181a-5p hsa-miR-181b-5p hsa-miR-181c-5p hsa-miR-181d-5p hsa-miR-182-5p hsa-miR-1827 hsa-miR-185-5p hsa-miR-186-5p hsa-miR-18a-3p
hsa-miR-18a-5p hsa-miR-1910-3p hsa-miR-192-5p hsa-miR-193b-3p hsa-miR-195-5p hsa-miR-196a-5p hsa-miR-196b-5p hsa-miR-199a-5p hsa-miR-200b-3p hsa-miR-200c-3p hsa-miR-2053 hsa-miR-208a-3p hsa-miR-208b-3p hsa-miR-20a-5p hsa-miR-20b-5p hsa-miR-21-5p hsa-miR-212-3p hsa-miR-215-5p hsa-miR-218-5p hsa-miR-221-3p hsa-miR-24-3p hsa-miR-2467-3p hsa-miR-25-3p hsa-miR-26b-5p hsa-miR-28-3p
hsa-miR-296-3p hsa-miR-298 hsa-miR-29b-1-5p hsa-miR-302a-5p hsa-miR-302c-5p hsa-miR-30a-3p hsa-miR-30a-5p hsa-miR-30b-3p hsa-miR-30b-5p hsa-miR-30c-5p hsa-miR-30d-5p hsa-miR-30e-5p hsa-miR-3125 hsa-miR-3126-5p hsa-miR-3134 hsa-miR-3135a hsa-miR-3148 hsa-miR-3156-3p hsa-miR-3174 hsa-miR-3192-5p hsa-miR-32-5p hsa-miR-320a-3p hsa-miR-320b hsa-miR-320c hsa-miR-324-3p
hsa-miR-324-5p hsa-miR-329-3p hsa-miR-330-3p hsa-miR-339-5p hsa-miR-361-5p hsa-miR-3612 hsa-miR-362-3p hsa-miR-3622a-5p hsa-miR-3658 hsa-miR-3671 hsa-miR-3688-3p hsa-miR-3689a-3p hsa-miR-3689b-3p hsa-miR-3689c hsa-miR-369-3p hsa-miR-375-3p hsa-miR-377-3p hsa-miR-377-5p hsa-miR-3916 hsa-miR-3929 hsa-miR-3934-5p hsa-miR-3936 hsa-miR-3973 hsa-miR-409-5p hsa-miR-412-3p
hsa-miR-421 hsa-miR-423-5p hsa-miR-425-5p hsa-miR-4251 hsa-miR-4257 hsa-miR-4258 hsa-miR-4269 hsa-miR-4284 hsa-miR-429 hsa-miR-4293 hsa-miR-4301 hsa-miR-4303 hsa-miR-432-5p hsa-miR-4443 hsa-miR-4453 hsa-miR-4471 hsa-miR-4475 hsa-miR-4478 hsa-miR-4510 hsa-miR-4524b-3p hsa-miR-4534 hsa-miR-4537 hsa-miR-4538 hsa-miR-4643 hsa-miR-4645-5p
hsa-miR-4649-3p hsa-miR-466 hsa-miR-4661-5p hsa-miR-4662a-3p hsa-miR-4667-3p hsa-miR-4673 hsa-miR-4676-5p hsa-miR-4683 hsa-miR-4688 hsa-miR-4691-5p hsa-miR-4714-3p hsa-miR-4717-5p hsa-miR-4718 hsa-miR-4719 hsa-miR-4728-5p hsa-miR-4732-5p hsa-miR-4742-3p hsa-miR-4755-3p hsa-miR-4789-3p hsa-miR-4796-3p hsa-miR-483-3p hsa-miR-484 hsa-miR-486-3p hsa-miR-488-3p hsa-miR-490-3p
hsa-miR-4999-5p hsa-miR-500a-5p hsa-miR-503-3p hsa-miR-505-3p hsa-miR-505-5p hsa-miR-5186 hsa-miR-5193 hsa-miR-519d-3p hsa-miR-520g-3p hsa-miR-520h hsa-miR-532-3p hsa-miR-541-5p hsa-miR-544b hsa-miR-545-3p hsa-miR-548a-3p hsa-miR-548ar-3p hsa-miR-548at-5p hsa-miR-548au-3p hsa-miR-548az-3p hsa-miR-548c-3p hsa-miR-548e-3p hsa-miR-548f-3p hsa-miR-548o-3p hsa-miR-551b-5p hsa-miR-552-3p
hsa-miR-552-5p hsa-miR-5582-3p hsa-miR-564 hsa-miR-5681a hsa-miR-5683 hsa-miR-569 hsa-miR-5704 hsa-miR-575 hsa-miR-587 hsa-miR-607 hsa-miR-6073 hsa-miR-6086 hsa-miR-6124 hsa-miR-6127 hsa-miR-6129 hsa-miR-6130 hsa-miR-6133 hsa-miR-6134 hsa-miR-615-3p hsa-miR-616-3p hsa-miR-620 hsa-miR-630 hsa-miR-649 hsa-miR-650 hsa-miR-6504-3p
hsa-miR-651-3p hsa-miR-6511a-5p hsa-miR-6515-5p hsa-miR-652-3p hsa-miR-665 hsa-miR-671-3p hsa-miR-6715b-5p hsa-miR-6731-5p hsa-miR-6732-3p hsa-miR-6743-5p hsa-miR-6750-5p hsa-miR-6760-5p hsa-miR-6770-5p hsa-miR-6771-3p hsa-miR-6779-5p hsa-miR-6780a-5p hsa-miR-6785-5p hsa-miR-6792-3p hsa-miR-6797-5p hsa-miR-6799-5p hsa-miR-6822-5p hsa-miR-6834-5p hsa-miR-6858-3p hsa-miR-6859-5p hsa-miR-6865-3p
hsa-miR-6866-5p hsa-miR-6869-5p hsa-miR-6875-5p hsa-miR-6883-5p hsa-miR-6892-5p hsa-miR-708-5p hsa-miR-7106-5p hsa-miR-7108-3p hsa-miR-7151-3p hsa-miR-7160-5p hsa-miR-7162-3p hsa-miR-744-5p hsa-miR-760 hsa-miR-7851-3p hsa-miR-7853-5p hsa-miR-7854-3p hsa-miR-8059 hsa-miR-8082 hsa-miR-8084 hsa-miR-8085 hsa-miR-8485 hsa-miR-873-5p hsa-miR-877-3p hsa-miR-877-5p hsa-miR-885-5p
hsa-miR-921 hsa-miR-92a-1-5p hsa-miR-92a-3p hsa-miR-92b-3p hsa-miR-93-5p hsa-miR-935 hsa-miR-940
